Organism: Homo sapiens
Source: CellMarker 2.0
Tissue: Blood
Condition: normal

Marker genes (4):
- CD19 (CD19 molecule): experiment (PMID 34557188)
- CD27 (CD27 molecule): experiment (PMID 34557188)
- CD40LG (CD40 ligand): experiment (PMID 34557188)
- IgD: experiment (PMID 34557188)

Cell type: Non class-switched memory B cell, Blood
Papers: B-Cell Immunophenotyping to Predict Vaccination Outcome in the Immunocompromised - A Systematic Review. Frontiers in immunology 2021 (PMID 34557188)
